HSPD1 (Homo sapiens): relations recorded in MSigDB transcription factor motif sets

HSPD1 has its expression controlled by ARNT; CREB1; ESRRA; FOXN1; HNF4A; HSF1; HSF2; MAZ; MYC [PMID 11511539, 12776177, 17967894]; MYCN; NFIL3; NR2F2; NRF1; PITX2; RORA; SF1; SP1; STAT1.